GO term: beta-alanine:pyruvate transaminase activity
Species: Caenorhabditis elegans
Database: Gene Ontology annotations
Description: Catalysis of the reaction: L-alanine + 3-oxopropanoate = beta-alanine + pyruvate.
Identifier: GO:0016223
Synonyms: beta-alanine-pyruvate aminotransferase activity
Parent terms: is a amino acid transaminase activity
Aspect: molecular function
Evidence codes: IEA electronic annotation

Genes annotated directly (1):
- T09B4.8 (Alanine--glyoxylate aminotransferase 2, mitochondrial): enables, IEA
